# dolichyl pyrophosphate Glc2Man9GlcNAc2 alpha-1,2-glucosyltransferase activity

Organism: Bos taurus
Source: Gene Ontology annotations
Aspect: molecular function
Evidence codes: IBA biological aspect of ancestor; IEA electronic annotation

Catalysis of the addition of the third glucose residue to the lipid-linked oligosaccharide precursor for N-linked glycosylation; the transfer of glucose from dolichyl phosphate glucose (Dol-P-Glc) on to the lipid-linked oligosaccharide Glc(2)Man(9)GlcNAc(2)-PP-Dol.

Genes annotated directly (1):
- ALG10 (ALG10 alpha-1,2-glucosyltransferase): enables, IEA; IBA

Identifier: GO:0106073
Parent terms: is a dolichyl-phosphate-glucose-glycolipid alpha-glucosyltransferase activity
